Organism: Homo sapiens
Source: Harmonizome dataset GO Biological Process Annotations 2023
Set type: biological process
Association: gene-biological process associations from curated gene annotations
Measurement: association by literature curation

Genes (102):
ABLIM1, ADGRV1, AOC2, ARR3, ARRB1, ATF6, ATXN7, BBS2, BEST1, CABP2, CABP4, CACNA1F, CACNA2D4, CEP250, CHRNB2, CNGB1, COL11A1, COL18A1, COL1A1, COL2A1, CRYAA, CRYBA1, CRYBA2, CRYBA4, CRYBB1,
CRYBB2, CRYBB3, CRYBG3, CRYGA, CRYGB, CRYGC, CRYGD, CRYGN, CRYGS, CRYZ, DHRS3, DNAJC19, DRAM2, E2F1, EFEMP1, EML2, EYA3, EYA4, EYS, FSCN2, GNAT1, GNAT2, GPR143, GPR179, GRM6,
GRM8, GUCA1A, GUCA1B, GUCA1C, GUCY2F, IMPG2, KIFC3, KRT12, LUM, MYO7A, MYO9A, NXNL2, OAT, OPA1, OPA3, PAX2, PAX6, PDE6C, PITPNA, POU4F3, POU6F2, PRKRA, PRPH2, PRR4, RABGGTA,
RABGGTB, RD3, RDH10, RDH12, REEP6, RGS16, RGS9BP, ROM1, RP2, RPE65, RPGR, RS1, S100G, SFRP5, SIX3, SIX6, SLC24A1, SLC4A10, TH, TRPM1, TULP1, TULP2, TYR, UNC119, VAX2,
WFS1, ZIC2

Gene list: visual perception
The series of events required for an organism to receive a visual stimulus, convert it to a molecular signal, and recognize and characterize the signal. Visual stimuli are detected in the form of photons and are processed to form an image. (Gene Ontology, GO_0007601)
Link: http://amigo.geneontology.org/amigo/term/GO_0007601
